microRNA set: GO0000287 magnesium ion binding
Species: Mus musculus
Database: miEAA, miRWalk GO mature

microRNAs (35):
- mmu-let-7b-5p
- mmu-miR-297a-5p
- mmu-miR-451a
- mmu-miR-324-3p
- mmu-miR-149-5p
- mmu-miR-125b-5p
- mmu-miR-214-3p
- mmu-miR-7b-5p
- mmu-miR-223-3p
- mmu-miR-24-3p
- mmu-miR-181a-5p
- mmu-miR-758-3p
- mmu-miR-486a-5p
- mmu-miR-541-5p
- mmu-miR-124-3p
- mmu-miR-216a-5p
- mmu-miR-217-5p
- mmu-miR-340-5p
- mmu-miR-30e-5p
- mmu-miR-362-5p
- mmu-miR-425-5p
- mmu-miR-17-5p
- mmu-miR-18a-5p
- mmu-miR-136-5p
- mmu-miR-20a-5p
- mmu-miR-21a-5p
- mmu-miR-141-3p
- mmu-miR-26a-5p
- mmu-miR-19b-3p
- mmu-miR-34b-5p
- mmu-miR-140-5p
- mmu-miR-205-5p
- mmu-miR-301b-3p
- mmu-miR-9-5p
- mmu-miR-15a-5p
